Organism: Homo sapiens
Source: miEAA, NPInter precursor

microRNAs (1):
- hsa-mir-196a-2

microRNA set: MIB2
